Organism: Homo sapiens
Source: Orphanet rare diseases and associated genes

Associated genes (2):
- MPZ (myelin protein zero): modifying germline mutation, PMID:27639257
- KRT1 (keratin 1): modifying germline mutation, PMID:27639257

Disease: Palmoplantar keratoderma-hereditary motor and sensory neuropathy syndrome
A rare, genetic, autosomal dominant hereditary axonal motor and sensory neuropathy disorder characterized by childhood-onset palmoplantar keratoderma associated with motor and sensory polyneuropathy manifestating with late-onset, predominantly distal, lower limb muscle weakness and atrophy (later associating mild proximal weakness and upper limb involvement), moderate sensory impairment (hypoesthesia with stocking-glove distribution), and normal or near‐normal nerve conduction velocities. Additional variable manifestations include impaired vibratory sensation, reduced tendon reflexes, paresthesia, pain, talipes equinovarus, pes cavus, and nail dystrophy.
Identifier: ORPHA:538574
Parent terms: is a Autosomal dominant disease with diffuse palmoplantar keratoderma as a major feature; is a Autosomal dominant hereditary axonal motor and sensory neuropathy
